CNOT8
Homo sapiens, Enrichr library BioPlex 2017

Set type: proteins that physically interact with the named protein or belong to its complex
Resource: http://bioplex.hms.harvard.edu/

Genes (10):
- AURKA (aurora kinase A)
- CAPZA2 (capping actin protein of muscle Z-line subunit alpha 2)
- CNOT11 (CCR4-NOT transcription complex subunit 11)
- GADD45B (growth arrest and DNA damage inducible beta)
- GPBP1L1 (GC-rich promoter binding protein 1 like 1)
- MMP7 (matrix metallopeptidase 7)
- NANOS2 (nanos C2HC-type zinc finger 2)
- RIBC1 (RIB43A domain with coiled-coils 1)
- TEX13A (testis expressed 13A)
- TOB1 (transducer of ERBB2, 1)
